Organism: Homo sapiens
Source: DisGeNET, all sources
Class: Finding

Score 0.3 or more (28):
AR, BMAL1, CEBPA, CEBPB, CCN2, CYP17A1, CYP19A1, DHFR, ESR1, ESR2, FSHB, NR5A2, LEP, LEPR, LHB, LIF, MTHFR, PAPPA, MAPK1, MAPK3, PRL, SMO, NR2F2, TP53, NR1I2,
CACNA2D2, ADIPOR1, ADIPOR2

Disease: Female sterility
UMLS: C0917730
